Organism: Homo sapiens
Source: MSigDB 2026.2.Hs, GO biological process

Members (6):
ENTPD8, ENTPD1, ENTPD2, ENTPD7, ENTPD4, ENTPD3

Gene set: GOBP_RIBONUCLEOSIDE_TRIPHOSPHATE_CATABOLIC_PROCESS
ribonucleoside triphosphate catabolic process
Exact source: GO:0009203
